microRNA set: GO0031988 membrane bounded vesicle
Species: Mus musculus
Database: miEAA, miRWalk GO mature

microRNAs (16):
- mmu-miR-106b-5p
- mmu-miR-124-3p
- mmu-miR-150-5p
- mmu-miR-15a-5p
- mmu-miR-16-5p
- mmu-miR-17-5p
- mmu-miR-20a-5p
- mmu-miR-20b-5p
- mmu-miR-24-3p
- mmu-miR-301b-3p
- mmu-miR-340-5p
- mmu-miR-425-5p
- mmu-miR-541-5p
- mmu-miR-758-3p
- mmu-miR-9-5p
- mmu-miR-93-5p
